# H3K36me3 Adult Liver

Organism: Homo sapiens
Source: Enrichr library Epigenomics Roadmap HM ChIP-seq
Set type: genes marked by a histone modification in a cell type, from ChIP-seq
Resource: http://www.roadmapepigenomics.org/

Genes (82):
AGER CHML DQX1 FERMT3 FXYD7 GABRR2 GJB4 GP1BA GPX2 HRH4 IGFLR1 ITIH3 ITPRIP JMJD7-PLA2G4B JMJD8 KCNJ14 KDM6B KRT10 LAG3 LRFN1 LRRC37A LRRC37A2 LRRC37A3 LRRC37B MDP1
MGAT5 MIP MIR103A2 MIR127 MIR144 MIR186 MIR195 MIR24-2 MIR26B MIR3064 MIR30B MIR30E MIR376A1 MIR376B MIR376C MIR451A MIR451B MIR497 MIR654 MIR671 MIR744 MIR874 MIR877 MIRLET7A2 MYOD1
NRON PCDHGB8P PCDHGC5 PGBD5 PHLPP2 PLA2G4B PRG2 PRKD3 PSMB10 RNF181 SEBOX SIRT7 SNHG9 STOML2 TAF10 TSSK4 TSTD1 USP21 UTP14A UTP14C ZG16 ZMAT2 ZNF117 ZNF490 ZNF595
ZNF708 ZNF716 ZNF718 ZNF726 ZNF728 ZNF732 ZNF90
